Organism: Homo sapiens
Source: TFLink, small-scale evidence (part 1 of 3)

Targets (442):
- ABCB1: chromatin immunoprecipitation assay, inferred by curator [GTRD, ReMap, TRED]; PMID 29126285, 27924024, 17202159
- ABCE1: chromatin immunoprecipitation array, chromatin immunoprecipitation assay, inferred by curator [DoRothEA, GTRD, HTRI, ReMap]; PMID 17721441, 20610535, 29126285, 31340985, 27924024, 22900683
- ACAA1: chromatin immunoprecipitation assay, inferred by curator [GTRD, ReMap, TRED]; PMID 29126285, 27924024, 17202159
- ACAD10: chromatin immunoprecipitation assay, inferred by curator [DoRothEA, GTRD, ReMap]; PMID 31340985, 29126285, 17721441, 27924024
- ACOX1: chromatin immunoprecipitation assay, inferred by curator [GTRD, ReMap, TRED]; PMID 29126285, 27924024, 17202159
- ACOX2: chromatin immunoprecipitation assay, inferred by curator [GTRD, ReMap, TRED]; PMID 29126285, 27924024, 17202159
- ACP3: chromatin immunoprecipitation array, chromatin immunoprecipitation assay, inferred by curator [GTRD, HTRI, IntAct_via_DoRothEA, ReMap, TRED]; PMID 29126285, 20610535, 24234451, 23518348, 27924024, 17202159 and 1 more
- ACSL1: chromatin immunoprecipitation array, chromatin immunoprecipitation assay, inferred by curator [GTRD, HTRI, ReMap, TRED]; PMID 29126285, 20610535, 27924024, 17202159, 22900683
- ACTA1: chromatin immunoprecipitation array, chromatin immunoprecipitation assay, inferred by curator [GTRD, HTRI, ReMap, TRRUST]; PMID 29126285, 20610535, 15623502, 27924024, 29087512, 22900683
- ADAM28: chromatin immunoprecipitation assay, inferred by curator [GTRD, ReMap, TRED]; PMID 29126285, 27924024, 17202159
- ADAMTS3: chromatin immunoprecipitation assay, inferred by curator [GTRD, ReMap, TRED]; PMID 29126285, 27924024, 17202159
- ADAMTS4: chromatin immunoprecipitation array, chromatin immunoprecipitation assay, inferred by curator [HTRI, ReMap, TRED]; PMID 17202159, 22900683, 29126285, 20610535
- ADIPOQ: chromatin immunoprecipitation assay, inferred by curator [GTRD, ReMap, TRED]; PMID 29126285, 27924024, 17202159
- ADIPOR1: chromatin immunoprecipitation array, chromatin immunoprecipitation assay, inferred by curator [GTRD, HTRI, ReMap, TRED]; PMID 29126285, 20610535, 27924024, 17202159, 22900683
- ADIPOR2: chromatin immunoprecipitation assay, inferred by curator [GTRD, ReMap, TRED]; PMID 29126285, 27924024, 17202159
- AHSG (alpha 2-HS glycoprotein): chromatin immunoprecipitation assay, inferred by curator [DoRothEA, GTRD, ReMap]; PMID 31340985, 29126285, 17721441, 27924024
- AKR1B1: chromatin immunoprecipitation array, chromatin immunoprecipitation assay, inferred by curator [GTRD, HTRI, ORegAnno, PAZAR, ReMap, TRED]; PMID 29126285, 20610535, 26578589, 18971253, 27924024, 17202159 and 1 more
- AKR1C3: chromatin immunoprecipitation assay, inferred by curator [GTRD, ReMap, TRRUST]; PMID 22971343, 29087512, 29126285, 27924024
- AKT1: chromatin immunoprecipitation assay, inferred by curator [GTRD, ReMap, TRED, TRRUST]; PMID 29126285, 20589722, 27924024, 11278645, 17202159, 29087512
- ALB: chromatin immunoprecipitation assay, inferred by curator [GTRD, ReMap, TRED]; PMID 29126285, 27924024, 17202159
- ALDH1A3: chromatin immunoprecipitation array, chromatin immunoprecipitation assay, inferred by curator [GTRD, HTRI, TRRUST]; PMID 17526768, 20610535, 27924024, 29087512, 22900683
- ALPG: inferred by curator [DoRothEA]; PMID 31340985, 17721441
- ALPP: chromatin immunoprecipitation assay, inferred by curator [GTRD, ReMap, TRED]; PMID 29126285, 27924024, 17202159
- AMH: chromatin immunoprecipitation array, chromatin immunoprecipitation assay, inferred by curator [GTRD, HTRI, ReMap, TRED]; PMID 29126285, 20610535, 27924024, 17202159, 22900683
- ANAPC10: chromatin immunoprecipitation array, chromatin immunoprecipitation assay, inferred by curator [DoRothEA, GTRD, HTRI, ReMap]; PMID 17721441, 20610535, 29126285, 31340985, 27924024, 22900683
- ANGPTL4 (angiopoietin like 4): chromatin immunoprecipitation array, chromatin immunoprecipitation assay, inferred by curator [GTRD, HTRI, ReMap, TRED]; PMID 29126285, 20610535, 27924024, 17202159, 22900683
- AP2M1: chromatin immunoprecipitation assay, inferred by curator [DoRothEA, GTRD, ReMap]; PMID 31340985, 29126285, 17721441, 27924024
- APOA1: inferred by curator [TRED]; PMID 17202159
- APOB (apolipoprotein B): chromatin immunoprecipitation array, inferred by curator [HTRI, TRED]; PMID 17202159, 22900683, 20610535
- APOBR: inferred by curator [TRED]; PMID 17202159
- APOC3: chromatin immunoprecipitation assay, inferred by curator [GTRD, TRED]; PMID 27924024, 17202159
- APOE: chromatin immunoprecipitation assay, inferred by curator [ReMap, TRED]; PMID 29126285, 17202159
- APPBP2: chromatin immunoprecipitation assay, inferred by curator [DoRothEA, GTRD, ReMap]; PMID 31340985, 29126285, 17721441, 27924024
- AR: chromatin immunoprecipitation array, chromatin immunoprecipitation assay, inferred by curator [GTRD, HTRI, ReMap, TRED]; PMID 29126285, 20610535, 27924024, 17202159, 22900683
- AREG: chromatin immunoprecipitation array, chromatin immunoprecipitation assay, inferred by curator [GTRD, HTRI, ReMap, TRED]; PMID 29126285, 20610535, 27924024, 17202159, 22900683
- ARG1: chromatin immunoprecipitation assay, inferred by curator [GTRD, TRRUST]; PMID 20711410, 29087512, 27924024
- ARG2 (arginase 2): chromatin immunoprecipitation assay, inferred by curator [GTRD, ReMap, TRRUST]; PMID 29087512, 20711410, 29126285, 27924024
- ARMC12: chromatin immunoprecipitation array, chromatin immunoprecipitation assay, inferred by curator [GTRD, HTRI, IntAct_via_DoRothEA, ReMap]; PMID 29126285, 20478527, 20610535, 24234451, 27924024, 22900683
- ASB2: chromatin immunoprecipitation assay, inferred by curator [GTRD, TRED]; PMID 27924024, 17202159
- ATAD2: chromatin immunoprecipitation assay, inferred by curator [GTRD, ReMap, TRRUST]; PMID 29087512, 22771493, 29126285, 27924024
- ATF6: chromatin immunoprecipitation array, chromatin immunoprecipitation assay, inferred by curator [DoRothEA, GTRD, HTRI, ReMap]; PMID 17721441, 20610535, 29126285, 31340985, 27924024, 22900683
- ATM: chromatin immunoprecipitation assay, inferred by curator [DoRothEA, GTRD, ReMap]; PMID 31340985, 29126285, 17721441, 27924024
- ATP2A2: chromatin immunoprecipitation array, chromatin immunoprecipitation assay, inferred by curator [GTRD, HTRI, ReMap, TRED]; PMID 29126285, 20610535, 27924024, 17202159, 22900683
- ATP2B4: chromatin immunoprecipitation array, chromatin immunoprecipitation assay, inferred by curator [DoRothEA, GTRD, HTRI, ReMap]; PMID 17721441, 20610535, 29126285, 31340985, 27924024, 22900683
- AVP: chromatin immunoprecipitation assay, inferred by curator [GTRD, TRED]; PMID 27924024, 17202159
- AZGP1: chromatin immunoprecipitation assay, inferred by curator [GTRD, IntAct_via_DoRothEA, ReMap]; PMID 23518348, 29126285, 27924024, 24234451
- BABAM2: chromatin immunoprecipitation array, chromatin immunoprecipitation assay, inferred by curator [DoRothEA, GTRD, HTRI]; PMID 17721441, 20610535, 31340985, 27924024, 22900683
- BANF1 (barrier to autointegration nuclear assembly factor 1): chromatin immunoprecipitation assay, inferred by curator [DoRothEA, GTRD, ReMap]; PMID 31340985, 29126285, 17721441, 27924024
- BCL2: chromatin immunoprecipitation array, chromatin immunoprecipitation assay, inferred by curator [GTRD, HTRI, ReMap, TRED]; PMID 29126285, 20610535, 27924024, 17202159, 22900683
- BMF: chromatin immunoprecipitation array, chromatin immunoprecipitation assay, inferred by curator [GTRD, HTRI, IntAct_via_DoRothEA, ReMap]; PMID 29126285, 20610535, 24234451, 19345326, 27924024, 22900683
- BSG: chromatin immunoprecipitation assay, inferred by curator [GTRD, ReMap, TRRUST]; PMID 27924024, 29087512, 29126285, 14633669
- BTD: chromatin immunoprecipitation array, chromatin immunoprecipitation assay, inferred by curator [DoRothEA, GTRD, HTRI, ReMap]; PMID 17721441, 20610535, 29126285, 31340985, 27924024, 22900683
- BTG1: chromatin immunoprecipitation array, chromatin immunoprecipitation assay, inferred by curator [GTRD, HTRI, ReMap, TRRUST]; PMID 29126285, 20610535, 16281084, 27924024, 29087512, 22900683
- BTG2: chromatin immunoprecipitation array, chromatin immunoprecipitation assay, inferred by curator [GTRD, HTRI, ReMap, TRRUST]; PMID 29126285, 20610535, 16281084, 27924024, 29087512, 22900683
- C1orf21: chromatin immunoprecipitation array, chromatin immunoprecipitation assay, inferred by curator [DoRothEA, GTRD, HTRI, ReMap]; PMID 17721441, 20610535, 29126285, 31340985, 27924024, 22900683
- CAMKK2: chromatin immunoprecipitation assay, inferred by curator [GTRD, IntAct_via_DoRothEA, ReMap]; PMID 27924024, 29126285, 23260764, 24234451
- CASP3: chromatin immunoprecipitation array, chromatin immunoprecipitation assay, inferred by curator [GTRD, HTRI, ReMap, TRED]; PMID 29126285, 20610535, 27924024, 17202159, 22900683
- CCN3: chromatin immunoprecipitation assay, inferred by curator [GTRD, ReMap, TRRUST]; PMID 29087512, 29126285, 27924024, 23318417
- CCND1: chromatin immunoprecipitation assay, inferred by curator [GTRD, ReMap, TRED]; PMID 29126285, 27924024, 17202159
- CCND2: chromatin immunoprecipitation assay, inferred by curator [GTRD, ReMap, TRED]; PMID 29126285, 27924024, 17202159
- CCNG1 (cyclin G1): chromatin immunoprecipitation assay, inferred by curator [GTRD, ReMap, TRED]; PMID 29126285, 27924024, 17202159
- CCNG2: chromatin immunoprecipitation array, chromatin immunoprecipitation assay, inferred by curator [DoRothEA, GTRD, HTRI, ReMap]; PMID 17721441, 20610535, 29126285, 31340985, 27924024, 22900683
- CD36: chromatin immunoprecipitation assay, inferred by curator [GTRD, TRED]; PMID 27924024, 17202159
- CD38: chromatin immunoprecipitation assay, inferred by curator [GTRD, ReMap, TRED]; PMID 29126285, 27924024, 17202159
- CD4: chromatin immunoprecipitation assay, inferred by curator [DoRothEA, GTRD]; PMID 31340985, 17721441, 27924024
- CD40: chromatin immunoprecipitation assay, inferred by curator [GTRD, ReMap, TRED]; PMID 29126285, 27924024, 17202159
- CD83: chromatin immunoprecipitation assay, inferred by curator [GTRD, ReMap, TRED]; PMID 29126285, 27924024, 17202159
- CDC6: chromatin immunoprecipitation array, chromatin immunoprecipitation assay, inferred by curator [GTRD, HTRI, ReMap, TFactS_via_DoRothea, TRRUST]; PMID 18541154, 29126285, 20610535, 22761861, 27924024, 29087512 and 2 more
- CDH1: chromatin immunoprecipitation array, chromatin immunoprecipitation assay, inferred by curator [GTRD, HTRI, ReMap, TRRUST]; PMID 29126285, 20610535, 27924024, 18794357, 29087512, 22900683
- CDH11 (cadherin 11): chromatin immunoprecipitation array, chromatin immunoprecipitation assay, inferred by curator [GTRD, HTRI, ReMap, TRRUST]; PMID 29126285, 20191612, 20610535, 27924024, 29087512, 22900683
- CDH13: chromatin immunoprecipitation array, chromatin immunoprecipitation assay, inferred by curator [GTRD, HTRI, TRED]; PMID 17202159, 27924024, 22900683, 20610535
- CDH2: chromatin immunoprecipitation array, chromatin immunoprecipitation assay, inferred by curator [GTRD, HTRI, ReMap, TFactS_via_DoRothea, TRRUST]; PMID 29126285, 20610535, 22761861, 27924024, 18535113, 17297473 and 2 more
- CDK20: chromatin immunoprecipitation assay, inferred by curator [GTRD, ReMap, TRRUST]; PMID 29087512, 21747169, 29126285, 27924024
- CDK6: chromatin immunoprecipitation array, chromatin immunoprecipitation assay, inferred by curator [GTRD, HTRI, TRRUST]; PMID 20610535, 27924024, 15790678, 29087512, 22900683
- CDK7: chromatin immunoprecipitation assay, inferred by curator [GTRD, TRED]; PMID 27924024, 17202159
- CDKL5: chromatin immunoprecipitation array, chromatin immunoprecipitation assay, inferred by curator [DoRothEA, GTRD, HTRI, ReMap]; PMID 17721441, 20610535, 29126285, 31340985, 27924024, 22900683
- CDKN1A: chromatin immunoprecipitation array, chromatin immunoprecipitation assay, electrophoretic mobility shift assay, inferred by curator [GTRD, HTRI, TRED, TRRUST]; PMID 20610535, 16281084, 27924024, 17202159, 29087512, 22900683 and 1 more
- CETP: chromatin immunoprecipitation assay, inferred by curator [GTRD, ReMap, TRED]; PMID 29126285, 27924024, 17202159
- CHRM1: chromatin immunoprecipitation assay, inferred by curator [GTRD, ReMap, TFactS_via_DoRothea]; PMID 22761861, 17624924, 29126285, 27924024
- CITED2: chromatin immunoprecipitation array, chromatin immunoprecipitation assay, inferred by curator [DoRothEA, GTRD, HTRI, ReMap, TRED]; PMID 17721441, 20610535, 29126285, 31340985, 27924024, 17202159 and 1 more
- CLK3: chromatin immunoprecipitation assay, inferred by curator [GTRD, ReMap, TRRUST]; PMID 16281084, 29087512, 29126285, 27924024
- COASY (Coenzyme A synthase): chromatin immunoprecipitation assay, inferred by curator [DoRothEA, GTRD, ReMap]; PMID 31340985, 29126285, 17721441, 27924024
- CPT1A: chromatin immunoprecipitation assay, inferred by curator [GTRD, ReMap, TRED]; PMID 29126285, 27924024, 17202159
- CPT1B: chromatin immunoprecipitation assay, inferred by curator [GTRD, TRED]; PMID 27924024, 17202159
- CPT2: chromatin immunoprecipitation assay, inferred by curator [DoRothEA, GTRD, ReMap, TRED]; PMID 29126285, 17721441, 31340985, 27924024, 17202159
- CRABP2 (cellular retinoic acid binding protein 2): chromatin immunoprecipitation assay, inferred by curator [GTRD, ReMap, TRED]; PMID 29126285, 27924024, 17202159
- CRH: chromatin immunoprecipitation assay, inferred by curator [GTRD, TRRUST]; PMID 29087512, 16446741, 27924024
- CRISP1: chromatin immunoprecipitation assay, electrophoretic mobility shift assay, inferred by curator [GTRD, HTRI, TRRUST]; PMID 22900683, 29087512, 27924024, 11223178
- CRISP3: chromatin immunoprecipitation assay, inferred by curator [GTRD, ReMap, TRRUST]; PMID 29087512, 29126285, 27924024, 11223178
- CTNNB1: chromatin immunoprecipitation array, chromatin immunoprecipitation assay, inferred by curator [GTRD, HTRI, TRRUST]; PMID 20610535, 27924024, 18535113, 29087512, 22900683
- CUX2 (cut like homeobox 2): chromatin immunoprecipitation assay, inferred by curator [GTRD, IntAct_via_DoRothEA, ReMap]; PMID 29126285, 20478527, 27924024, 24234451
- CXCL8: chromatin immunoprecipitation array, chromatin immunoprecipitation assay, inferred by curator [GTRD, HTRI, ReMap, TRED]; PMID 29126285, 20610535, 27924024, 17202159, 22900683
- CYCS: chromatin immunoprecipitation assay, inferred by curator [DoRothEA, GTRD, ReMap]; PMID 31340985, 29126285, 17721441, 27924024
- CYP19A1: chromatin immunoprecipitation array, chromatin immunoprecipitation assay, inferred by curator [GTRD, HTRI, ReMap, TRED]; PMID 29126285, 20610535, 27924024, 17202159, 22900683
- CYP1A1 (cytochrome P450 family 1 subfamily A member 1): chromatin immunoprecipitation assay, inferred by curator [GTRD, ReMap, TRED]; PMID 29126285, 27924024, 17202159
- CYP26A1: chromatin immunoprecipitation assay, inferred by curator [GTRD, ReMap, TRED]; PMID 29126285, 27924024, 17202159
- CYP27A1: chromatin immunoprecipitation array, chromatin immunoprecipitation assay, inferred by curator [GTRD, HTRI, ReMap, TRED]; PMID 29126285, 20610535, 27924024, 17202159, 22900683
- CYP3A5: chromatin immunoprecipitation assay, electrophoretic mobility shift assay, inferred by curator [GTRD, HTRI, ReMap]; PMID 27924024, 29126285, 22900683, 17116727
- CYP4A11: chromatin immunoprecipitation assay, inferred by curator [GTRD, ReMap, TRED]; PMID 29126285, 27924024, 17202159
- CYP7A1: chromatin immunoprecipitation assay, inferred by curator [GTRD, ReMap, TRED]; PMID 29126285, 27924024, 17202159
- CYP7B1: chromatin immunoprecipitation array, chromatin immunoprecipitation assay, inferred by curator [GTRD, HTRI, ReMap, TRRUST]; PMID 29126285, 20610535, 16630558, 27924024, 29087512, 22900683
- DBI: chromatin immunoprecipitation array, chromatin immunoprecipitation assay, inferred by curator [DoRothEA, GTRD, HTRI, IntAct_via_DoRothEA, ReMap, TFactS_via_DoRothea, TRED]; PMID 17721441, 20610535, 24234451, 29126285, 31340985, 23518348 and 5 more
- DCAF6: chromatin immunoprecipitation assay, inferred by curator [GTRD, ReMap, TFactS_via_DoRothea]; PMID 22761861, 29126285, 27924024, 17984071
- DDC: chromatin immunoprecipitation array, chromatin immunoprecipitation assay, inferred by curator [DoRothEA, GTRD, HTRI, ReMap]; PMID 17721441, 20610535, 29126285, 31340985, 27924024, 22900683
- DDT: inferred by curator [IntAct_via_DoRothEA, TFactS_via_DoRothea]; PMID 17553165, 22761861, 23518348, 24234451
- DEPDC1: chromatin immunoprecipitation assay, inferred by curator [GTRD, IntAct_via_DoRothEA, ReMap]; PMID 21741601, 29126285, 27924024, 24234451
- DHCR24: chromatin immunoprecipitation assay, inferred by curator [GTRD, IntAct_via_DoRothEA, ReMap]; PMID 23518348, 29126285, 27924024, 24234451
- DHRS4: chromatin immunoprecipitation assay, inferred by curator [GTRD, ReMap, TRED]; PMID 29126285, 27924024, 17202159
- DHX15: chromatin immunoprecipitation array, chromatin immunoprecipitation assay, inferred by curator [GTRD, HTRI, ReMap, TFactS_via_DoRothea]; PMID 29126285, 20610535, 11867260, 22761861, 27924024, 22900683
- DRD1: chromatin immunoprecipitation assay, inferred by curator [GTRD, ReMap, TRED]; PMID 29126285, 27924024, 17202159
- ECM1: chromatin immunoprecipitation assay, inferred by curator [GTRD, ReMap, TRED]; PMID 29126285, 27924024, 17202159
- EDN1: chromatin immunoprecipitation array, chromatin immunoprecipitation assay, inferred by curator [GTRD, HTRI, ReMap, TRED]; PMID 29126285, 20610535, 27924024, 17202159, 22900683
- EEF1AKMT3: chromatin immunoprecipitation assay, inferred by curator [DoRothEA, GTRD]; PMID 31340985, 17721441, 27924024
- EGFR (epidermal growth factor receptor): chromatin immunoprecipitation array, chromatin immunoprecipitation assay, inferred by curator [GTRD, HTRI, ORegAnno, PAZAR, ReMap, TRED, TRRUST]; PMID 22900683, 11556855, 20610535, 29126285, 26578589, 18971253 and 4 more
- EIF2B5: chromatin immunoprecipitation assay, inferred by curator [GTRD, IntAct_via_DoRothEA, ReMap]; PMID 27924024, 29126285, 23260764, 24234451
- EIF3I: chromatin immunoprecipitation assay, inferred by curator [DoRothEA, GTRD]; PMID 31340985, 17721441, 27924024
- ELF3: chromatin immunoprecipitation assay, inferred by curator [DoRothEA, GTRD, ReMap]; PMID 31340985, 29126285, 17721441, 27924024
- ELF4: chromatin immunoprecipitation assay, inferred by curator [GTRD, ReMap, TRED]; PMID 29126285, 27924024, 17202159
- ELK1: chromatin immunoprecipitation assay, inferred by curator [GTRD, ReMap, TRED]; PMID 29126285, 27924024, 17202159
- ELK4: chromatin immunoprecipitation assay, inferred by curator [GTRD, ReMap, TRRUST]; PMID 18469865, 29087512, 29126285, 27924024
- EP300: chromatin immunoprecipitation assay, inferred by curator [GTRD, ReMap, TRRUST]; PMID 22334658, 29087512, 29126285, 27924024
- ERBB2: chromatin immunoprecipitation assay, inferred by curator [GTRD, ReMap, TRRUST]; PMID 29126285, 27924024, 21741601, 29087512, 21613411
- ERBB3: chromatin immunoprecipitation assay, inferred by curator [GTRD, IntAct_via_DoRothEA, TRRUST]; PMID 21741601, 29087512, 27924024, 24234451
- ESR1: chromatin immunoprecipitation array, chromatin immunoprecipitation assay, inferred by curator [GTRD, HTRI, ReMap, TRED]; PMID 29126285, 20610535, 27924024, 17202159, 22900683
- ESR2 (estrogen receptor 2): chromatin immunoprecipitation array, chromatin immunoprecipitation assay, inferred by curator [GTRD, HTRI, ReMap, TRED]; PMID 29126285, 20610535, 27924024, 17202159, 22900683
- ESRRA: chromatin immunoprecipitation assay, inferred by curator [DoRothEA, GTRD, ReMap]; PMID 31340985, 29126285, 17721441, 27924024
- ETS1: chromatin immunoprecipitation array, chromatin immunoprecipitation assay, inferred by curator [GTRD, HTRI, TRED]; PMID 17202159, 27924024, 22900683, 20610535
- ETV1: chromatin immunoprecipitation array, chromatin immunoprecipitation assay, inferred by curator [GTRD, HTRI, ReMap, TRRUST]; PMID 17505060, 29126285, 20610535, 19789348, 27924024, 29087512 and 1 more
- EYA2: chromatin immunoprecipitation array, chromatin immunoprecipitation assay, inferred by curator [DoRothEA, GTRD, HTRI, ReMap]; PMID 17721441, 20610535, 29126285, 31340985, 27924024, 22900683
- F9: chromatin immunoprecipitation array, inferred by curator [HTRI, TRED]; PMID 17202159, 22900683, 20610535
- FABP1: chromatin immunoprecipitation assay, inferred by curator [GTRD, ReMap, TRED]; PMID 29126285, 27924024, 17202159
- FABP3 (fatty acid binding protein 3): chromatin immunoprecipitation array, chromatin immunoprecipitation assay, inferred by curator [GTRD, HTRI, ReMap, TRED]; PMID 29126285, 20610535, 27924024, 17202159, 22900683
- FADS2: chromatin immunoprecipitation array, chromatin immunoprecipitation assay, inferred by curator [GTRD, HTRI, ReMap, TRED]; PMID 29126285, 20610535, 27924024, 17202159, 22900683
- FAM13A: chromatin immunoprecipitation array, chromatin immunoprecipitation assay, inferred by curator [DoRothEA, GTRD, HTRI, ReMap]; PMID 17721441, 20610535, 29126285, 31340985, 27924024, 22900683
- FAM174B: chromatin immunoprecipitation array, chromatin immunoprecipitation assay, inferred by curator [GTRD, HTRI, IntAct_via_DoRothEA, ORegAnno, PAZAR, ReMap]; PMID 20478527, 20610535, 24234451, 29126285, 26578589, 18971253 and 2 more
- FASN: chromatin immunoprecipitation assay, inferred by curator [GTRD, ReMap, TFactS_via_DoRothea]; PMID 15048993, 22761861, 29126285, 27924024
- FBP2: chromatin immunoprecipitation assay, inferred by curator [ReMap, TRED]; PMID 29126285, 17202159
- FCER1A: inferred by curator [TRED]; PMID 17202159
- FGB: chromatin immunoprecipitation assay, inferred by curator [GTRD, ReMap, TRED]; PMID 29126285, 27924024, 17202159
- FGF13: chromatin immunoprecipitation array, chromatin immunoprecipitation assay, inferred by curator [GTRD, HTRI, TRED]; PMID 17202159, 27924024, 22900683, 20610535
- FGF2: chromatin immunoprecipitation array, chromatin immunoprecipitation assay, inferred by curator [GTRD, HTRI, ReMap, TRED]; PMID 29126285, 20610535, 27924024, 17202159, 22900683
- FGF8: chromatin immunoprecipitation assay, inferred by curator [GTRD, ReMap, TRED]; PMID 29126285, 27924024, 17202159
- FGFBP1: inferred by curator [TRED]; PMID 17202159
- FGFR1: chromatin immunoprecipitation array, chromatin immunoprecipitation assay, inferred by curator [GTRD, HTRI, ReMap, TRED]; PMID 29126285, 20610535, 27924024, 17202159, 22900683
- FHL2: chromatin immunoprecipitation array, chromatin immunoprecipitation assay, inferred by curator [GTRD, HTRI, ReMap, TRED]; PMID 29126285, 20610535, 27924024, 17202159, 22900683
- FKBP4: chromatin immunoprecipitation assay, inferred by curator [GTRD, ReMap, TRRUST]; PMID 23192983, 29087512, 29126285, 27924024
- FKBP5: chromatin immunoprecipitation array, chromatin immunoprecipitation assay, inferred by curator [DoRothEA, GTRD, HTRI, IntAct_via_DoRothEA, ReMap, TFactS_via_DoRothea]; PMID 20478527, 20610535, 23260764, 11867260, 19433513, 31340985 and 7 more
- FN1: chromatin immunoprecipitation array, chromatin immunoprecipitation assay, inferred by curator [GTRD, HTRI, ReMap, TRRUST]; PMID 29126285, 20610535, 27924024, 21055159, 29087512, 22900683
- FOLH1: chromatin immunoprecipitation assay, inferred by curator [GTRD, ReMap, TRRUST]; PMID 27924024, 29087512, 29126285, 12539223
- FOS: chromatin immunoprecipitation assay, inferred by curator [GTRD, ReMap, TFactS_via_DoRothea]; PMID 14614224, 22761861, 29126285, 27924024

Transcription factor: AR (androgen receptor)
